# Peripheral Demyelination

Organism: Homo sapiens
Source: Harmonizome dataset DisGeNET Gene-Phenotype Associations
Set type: phenotype
Association: gene-phenotype associations curated from genetic association studies
Measurement: genetic association by data aggregation from genome-wide association and other genetic association studies

A loss of myelin from the internode regions along myelinated nerve fibers of the peripheral nervous system. (Human Phenotype Ontology, HP_0011096)

Genes (27):
- COQ7 (coenzyme Q7, hydroxylase)
- ABCA1 (ATP binding cassette subfamily A member 1)
- GDAP1 (ganglioside induced differentiation associated protein 1)
- ARSA (arylsulfatase A)
- PRX (periaxin)
- SUMF1 (sulfatase modifying factor 1)
- LRPPRC (leucine rich pentatricopeptide repeat containing)
- MTTP (microsomal triglyceride transfer protein)
- MAT1A (methionine adenosyltransferase 1A)
- PSAP (prosaposin)
- TPRKB (TP53RK binding protein)
- UBTF (upstream binding transcription factor)
- SOX10 (SRY-box transcription factor 10)
- NEFL (neurofilament light chain)
- TYROBP (transmembrane immune signaling adaptor TYROBP)
- FA2H (fatty acid 2-hydroxylase)
- GALC (galactosylceramidase)
- FGD4 (FYVE, RhoGEF and PH domain containing 4)
- MOCS2 (molybdenum cofactor synthesis 2)
- MOCS1 (molybdenum cofactor synthesis 1)
- ARHGEF10 (Rho guanine nucleotide exchange factor 10)
- CTDP1 (CTD phosphatase 1)
- SURF1 (SURF1 cytochrome c oxidase assembly factor)
- KIF1C (kinesin family member 1C)
- MPV17 (mitochondrial inner membrane protein MPV17)
- MPZ (myelin protein zero)
- NDUFAF4 (NADH:ubiquinone oxidoreductase complex assembly factor 4)

Link: https://www.disgenet.org/browser/0/1/0/C0878575
